# carbohydrate catabolic process (GO:0016052)

Organism: Saccharomyces cerevisiae
Source: YeastEnrichr library GO Biological Process 2018
Set type: genes annotated to a Gene Ontology biological process

Genes (27):
TPI1, PFK2, GPM1, HXK2, TDH2, ENO2, CDC19, IMA2, IMA1, NGK1, AMS1, TDH1, ENO1, PYK2, HXK1, MAL12, FBA1, PFK1, GLK1, PGK1, IMA3, IMA4, PGI1, TDH3, EMI2,
IMA5, MAL32
